Compounds and their targets, Probes & Drugs
Organism: Homo sapiens
Each line gives the genes, then the name.

CCR2 (biochemical pActivity 5.77) -> PD216926
CCR2 (biochemical pActivity 6.75; cellular pActivity 6.75) -> CCR2 antagonist 4
CCR2 (biochemical pActivity 8.38) -> INCB-003284
CCR2 (cellular pActivity 7.57) -> PD083542
CCR2 (cellular pActivity 7.61) -> PD129724
CCR2 (cellular pActivity 7.62) -> (1S)-CCR2 antagonist 1
CCR2 (cellular pActivity 7.64) -> YJC-10592
CCR2 (cellular pActivity 8.0); CCRL2 (cellular pActivity 7.89) -> PD083660
CCR2 (cellular pActivity 8.62) -> CCR2 antagonist 1
CCR2 (cellular pActivity 9.1) -> INCB3344
CCR2 (covalent; biochemical pActivity 7.12) -> PD169395
CCR2 (covalent; biochemical pActivity 7.5) -> PD169393
CCR2 (covalent; biochemical pActivity 7.68) -> PD169394
CCR2 (covalent; biochemical pActivity 7.91); CCR1 (covalent; biochemical pActivity 5.3); CCR5 (covalent; biochemical pActivity 5.4) -> PD169170
CCR2 (covalent; biochemical pActivity 8.62); CCR1 (covalent; biochemical pActivity 5.3); CCR5 (covalent; biochemical pActivity 5.4) -> PD169171
CCR2 (inhibitor; biochemical pActivity 8.23); CCR7 (biochemical pActivity 8.51); CCR5 (modulator, antagonist; biochemical pActivity 8.52; cellular pActivity 9.6; drug target) -> Cenicriviroc mesilate
CCR2 (modulator, antagonist; biochemical pActivity 8.32; cellular pActivity 8.66; drug target); CCR5 (modulator; biochemical pActivity 8.24; cellular pActivity 8.7) -> BMS-813160
CCR2; CCR5 -> UCB 35625
CCR3 (antagonist) -> SB328437
CCR3 (antagonist; biochemical pActivity 7.03); CCR1 (antagonist; biochemical pActivity 8.02) -> UCB35625
CCR3 (antagonist; biochemical pActivity 7.2) -> RO116-4875/608
CCR3 (antagonist; biochemical pActivity 7.85) -> YM-355179
CCR3 (antagonist; biochemical pActivity 8.0) -> GW766994
CCR3 (antagonist; biochemical pActivity 8.1) -> BMS compound 87b
CCR3 (antagonist; biochemical pActivity 8.3) -> RO330-0802/001
CCR3 (antagonist; biochemical pActivity 8.4) -> RO320-2947/001
CCR3 (antagonist; biochemical pActivity 9.0) -> RO116-9132/238
CCR3 (biochemical pActivity 7.31) -> SB 297006
CCR3 (biochemical pActivity 7.65; cellular pActivity 6.11) -> SB 328437
CCR3 (biochemical pActivity 9.24; cellular pActivity 9.24); CCR1 (biochemical pActivity 8.98; cellular pActivity 9.05) -> UCB-35625
CCR3 (cellular pActivity 5.08) -> N-Benzyl-4-benzylpiperidine
CCR3 (cellular pActivity 7.1); CCR1 (cellular pActivity 6.58) -> PD120458
CCR3 (inhibitor, antagonist; biochemical pActivity 8.49) -> lazucirnon
CCR4 (antagonist; biochemical pActivity 7.0) -> Tivumecirnon
CCR4 (antagonist; biochemical pActivity 7.0) -> Zelnecirnon
CCR4 (antagonist; biochemical pActivity 7.4; cellular pActivity 7.28) -> compound 31 [PMID: 31259550]
CCR4 (antagonist; biochemical pActivity 7.74; cellular pActivity 7.14) -> C-021
CCR4 (antagonist; biochemical pActivity 7.8; cellular pActivity 7.5) -> AZD 2098
CCR4 (antagonist; biochemical pActivity 8.6; cellular pActivity 7.6) -> AZD-1678
CCR4 (biochemical pActivity 6.6; cellular pActivity 8.41) -> PD129651
